Organism: Homo sapiens
Source: ChEA3 tissue library, hematopoietic
Content: genes co-expressed with the factor in samples of this tissue

Co-expressed genes (300):
IGKV2D-14, CTB-70D19.1, C1QTNF8, VN1R93P, GTF2IP6, SETP21, OTP, NXF5, GTF2IP2, RP11-631M21.7, TVP23BP1, TMED5, GDI2P2, ANKRD10, IGKV2-23, RP13-580B18.2, SVOP, XKR4, QRSL1, GTF2IP22, TBXA2R, RBM45, NMRK1, GTF2IP3, POTEA,
AC090954.5, TOGARAM2, UTRN, TMEM183AP1, RP11-40F6.1, OR2AQ1P, ORC4, PLA2G2C, RP11-419M24.4, EFHC1, KCNB1, RP11-529H22.1, HCAR1, AAK1, RP11-403N16.5, CMB9-14B22.1, SEC14L6, CHST15, CFAP74, CA5A, CYP17A1, AC018712.2, ARF1P1, GRM7, MYO15A,
RP11-738O11.13, RP11-318C24.1, RP11-343H5.4, CLEC2D, SANBR, P2RX5-TAX1BP3, DCAF8L1, SLC1A6, KCNE1, TYRO3, RP11-374M1.11, CH17-472G23.2, PARP11, RP11-686D22.3, ACTL11P, NEK5, AP4S1, UNC79, ADORA3, GRHL1, LDB3, RP11-286N22.8, RP11-63K6.1, PAQR5, ADGRF1,
MICAL3, MOGAT3, MPLKIP, TRIM73, OR5K3, PCDHGA8, CYP2B6, KIR3DX1, TLCD2, INTS6, ADAMTS4, ZNF382, AP003068.18, PLA2G4C, ZBTB8B, HINFP, ZNF90P3, UGT1A1, MAST1, YWHAQP5, GNAI3, PLPP2, MPPED2, PLXDC1, RP11-437B10.1,
PCYT1A, TSPAN10, TACC2, ZNF969P, RDH8, RFX4, PKD1L2, RP11-33B1.1, HDC, LRRC47, ABCC6, MRPL35P3, PCDHA5, CYP1A2, CPT1C, DENND1B, RIMS2, ITGA1, SPIRE2, HAMP, DACT3, PKD1L3, CAPS, SPEM1, ZNF793,
ZNF709, KLK10, RP11-486E2.1, CHDH, CNTNAP3, PRR19, TMEM213, RFTN2, ATP9B, SSTR2, KCNJ5, GHR, SCRG1, GLB1L3, NUGGC, GGT6, PDCD6IPP2, CCDC38, MS4A2, SCN3B, NDUFAF5, NPFFR1, TCHP, RP11-81H14.3, LRRC74B,
C2orf92, INKA2, TRMT9B, PDE4C, AC110926.4, ZNF366, PTGR2, WNT9B, SYNPO2L, SOX13, Z97634.3, SETP10, FAM135B, WDPCP, DMBT1L1, PRKN, HAP1, DDX25, OR4H12P, ADAM29, USP8P1, KSR2, GPLD1, TRAPPC2B, CCDC97,
CCBE1, C3orf70, RPS6KA5, ALKBH6, BCL2L15, SLC28A2, PHIP, TRAPPC12, FRMD4A, TMEM130, PCDHB17P, DEPDC4, CA6, CDC20B, CATSPERB, RERG, CHST6, SMAD1, CHRDL1, DNAJC22, POPDC1, SH2D3A, GTF2IP7, IQCC, OTUD6A,
XRCC2, OLAH, TMPRSS3, CYP27C1, FBXO48, CLN5, ZSCAN12, ZNF738, HNF1B, PCDHA9, MATN2, ZFP42, CTC-281F24.3, MYT1L, GSG1, MDS2, ATCAY, DUSP28, PLXNA3, PIGR, TINCR, PLEKHD1, DAPK2, TFAP4, ECHDC2,
ESYT3, ANKS1B, LRRC8B, SLC29A4, LONRF2, ZNF419, MAPK13, PSMD12, GALR1, SHISA2, SLC52A1, BCORP1, ZNF554, NBPF14, SCD5, PLEKHM1P1, NPHP1, STAC2, LRTM1, CNTNAP3B, ZNF8, SDHAF4, GTF2IRD1, ZBTB8A, DRAXIN,
MYH7B, KCNA7, SLITRK2, IYD, RP11-468N14.10, RP11-58E21.1, RP11-1360M22.10, MTND4LP25, GUSBP1, COLEC12, KB-1980E6.2, ZNF843, OPA3, ERN2, AC007967.3, CLINT1, RP11-640A1.4, AC073065.3, ACOT11, PACRGL, MAB21L3, DUX4L28, TMEM120B, CYP3A43, FAM221A,
MORN3, TRIM72, AC063976.1, VSX1, OR6F1, RBFOX3, DENND2A, CACNA1A, PPIL3, AC005105.2, FAHD2P1, AL049794.1, HSPA8P17, PRAMEF32P, SAMD5, BMS1P15, RP11-343C2.10, KRT18P32, PTPN2, CTB-14A14.2, MPV17L, RNF125, RP11-47I22.4, CYP4F8, RP11-95P2.4

Transcription factor: ELF2 (E74 like ETS transcription factor 2)
